# SOX13 (SRY-box transcription factor 13)

Organism: Homo sapiens
Source: ChEA3, ARCHS4 co-expression library
Content: the 300 genes whose expression follows the factor's most closely across public RNA-seq samples

Co-expressed genes (300):
ZSCAN10, PCDH1, PODXL, LIN28A, VRTN, TRIM71, LRRK1, CECR2, EPHB4, TCF7L1, PTPRF, EPHA1, DNMT3B, SEPHS1, DAG1, ERBB3, PAK4, CNOT12, ESRP2, CLDN6, PHC1, ABHD12B, HHLA1, BCAM, NHSL3,
ESRP1, C13orf42, PLXNB1, TEAD2, TENT5B, MED22, CDH1, CGN, LAMA5, SEMA6A, SACK1H, DDR1, SALL2, POU5F1, FGFR1, CYP2S1, EHMT1, DOCK6, ATXN3, CDC42BPB, RCC2, EPN1, GPC4, F11R, SCNN1A,
GRHL2, NACC1, CDC42BPG, CTNND1, CASKIN2, LSR, RCOR2, SEMA4C, LRRN1, KLHDC7A, FBN3, HES3, CGNL1, LRP5, ZFP42, LLGL2, NOTCH3, FZD7, DAB2IP, RBPMS2, TBC1D16, PHC1P1, ADCY6, PTPRS, JARID2,
N4BP3, COL18A1, TNS2, TMEM184A, SPINT1, IGSF3, PHLDB1, PROM2, PRR12, PLCB3, SCRIB, NANOG, PRDM14, TYRO3, DLG5, PLEKHG4B, JUP, AIF1L, NAV2, CACNA1H, MLPH, GJC1, ZNF219, PRRG2, FASN,
BCL9L, RAB17, TRIM28, MYH14, WWC1, PIAS3, PALM3, SPRY4, CD24, OBSL1, ZNF532, VWA1, ARHGAP39, WDR90, EPS8L2, PPP1R13L, NUCLEOLIN, PAWR, HIP1, PTPRU, TEAD3, BMP15, WTIP, TMC4, ATN1,
IGF2BP3, SSH3, MFGE8, IQANK1, PELP1, SEMA3F, ARHGEF16, L1TD1, PLEKHH3, ALDH7A1, FGFR4, RGL3, NOTCH4, CBX2, PLEKHA7, CAMSAP3, BCAR1, GTF2IRD1, CCDC85C, HOOK2, CEP170B, LARGE2, KIAA1671, MYORG, IGF2BP1,
VASH2, SLC25A29, ARHGEF34P, TRAF4, DOCK2, HID1, DPPA4, FRAS1, PRODH, NECTIN1, MTCL2, CELSR1, CPAMD8, ARID3B, MARVELD3, PLCD3, NECTIN2, SELENON, LCP1, SAMD4B, SPIRE2, EHMT2, NASP, MTA3, SCAMP4,
SACK1F, SLC7A3, PLPP2, IGSF9, TNRC18, HMGA1, ADAM15, PIK3C2B, LLGL1, MMP15, SREBF1, AACS, ILF3, AGRN, ARHGEF5, RAB11FIP3, INHBB, TMEM132A, APELA, LARGE1, EXTL3, TONSL, OAZ1, NCOR2, GLB1L3,
INTS1, PROSER1, TSKU, MICALL2, EMP2, CDH3, TJP3, KRT19, RBBP8NL, GIGYF1, TRPM4, PADI6, BTK, INTS3, ARHGAP30, PRR36, BICDL2, INF2, TPRXL, WIPF1, GOLGA2P7, NLN, KIF1C, NHERF2, TFAP4,
PCGF2, EPN3, PKDCC, NLGN4X, CCDC183, TACC2, ZNF850, LOC102724560, TSSC2, AFDN, PPP1R13B, ST14, PTK2B, CNNM3, NR2F6, PPP1R26, CLN8, CROCC, PTK7, LZTS2, BCL9, STRN4, TSC2, RHBDF1, LTBP3,
FGD5, MIDN, KCTD3, PPP1R16A, GSE1, GATA3, DVL3, ACOT11, RAC2, TJP2, PLXNB2, SHISA9, RASEF, HCAR1, SALL4, GPT2, PRRC2B, TLCD2, TUBB8B, GIPC1, ASAP3, KIF26A, BAIAP2L1, PIK3R2, METTL21A,
CARM1, NLRP2, ACTR3, SHROOM3, MTA1, GYG2, PLEKHG6, RGMA, DSG2, PLCXD1, TINAGL1, ARPIN, ZNF512B, PRKCB, CDK10, CRIPTO, MEX3D, BMPR1A, MYO1G, ADAMTS7, DHTKD1, CNKSR3, PKD1L2, MICAL3, JPT2
